# tRNA guanine ribose methylation

Organism: Escherichia coli K-12
Source: Gene Ontology annotations
Aspect: biological process
Evidence codes: IBA biological aspect of ancestor; IEA electronic annotation; IMP mutant phenotype

The process whereby a guanosine residue in a tRNA is methylated on the 2'-hydroxyl group of the ribose moiety.

Genes annotated directly (1):
- trmH (tRNA (Gm18) 2'-O-methyltransferase): acts upstream of or within, IMP PMID:9321663 | involved in, IBA; IEA

Identifier: GO:0002938
Parent terms: is a tRNA nucleoside ribose methylation
